Organism: Drosophila melanogaster
Source: TFLink, small- and large-scale evidence

Targets (37):
- eIF2Bbeta (eukaryotic translation initiation factor 2B subunit beta)
- CG10467 (uncharacterized protein)
- ph-d (polyhomeotic distal)
- Tcs5 (Threonyl-carbamoyl synthesis 5)
- CenG1A (Centaurin gamma 1A)
- ver (verrocchio)
- CG7849 (uncharacterized protein)
- Tina-1 (Troponin C-akin-1)
- mRpL41 (mitochondrial ribosomal protein L41)
- Pss (Phosphatidylserine synthase)
- CG8079 (uncharacterized protein)
- Fbxl4 (F box and leucine-rich-repeat gene 4)
- CHMP2B (Charged multivesicular body protein 2b)
- Dus2 (Dihydrouridine synthase 2)
- ph-d-RB
- Fkbp14 (FK506-binding protein 14)
- RpL32 (Ribosomal protein L32)
- Msp300 (Muscle-specific protein 300 kDa)
- tst (twister)
- Son (Son RNA binding protein)
- loj (logjam)
- Gcn5 (Gcn5 acetyltransferase)
- CG10467-RA
- mRpS23 (mitochondrial ribosomal protein S23)
- CG7330 (uncharacterized protein)
- Kap-alpha3 (karyopherin alpha3)
- CG7943 (uncharacterized protein)
- CG1635 (uncharacterized protein)
- l(2)k09848 (lethal (2) k09848)
- PTPMT1 (Protein tyrosine phosphatase, mitochondrial 1)
- CG17778 (uncharacterized protein)
- Ugalt (UDP-galactose transporter)
- TRAM (TRAM)
- chif (chiffon)
- Hrd3 (HMG-coA reductase degradation 3)
- Atf3 (Activating transcription factor 3)
- HmgZ (HMG protein Z)

Transcription factor: Vps25 (Vacuolar protein sorting 25)
